Organism: Homo sapiens
Source: Enrichr library Enrichr Users Contributed Lists 2020
Set type: gene lists contributed by users
Resource: https://maayanlab.cloud/Enrichr

Genes (219):
ACOT12, ACTA2, ADAM32, AFP, AMTN, ANG, ANKRD22, ANKRD29, AREG, ARHGEF19, BICC1, C1S, C2CD4B, CABP7, CACNB4, CACNG4, CALCA, CCDC85A, CD36, CD47, CDH18, CDH9, CDX2, CEBPA, CKMT2,
CNIH3, CNTN2, CNTN3, COMP, CPA6, CPM, CRABP1, CREB3L3, CRISP3, CTAGE1, CTAGE15, CTAGE4, CTAGE6, CTAGE8, CTAGE9, CTNND2, CXCL14, CYP1A1, CYTL1, DACH1, DACT1, DCDC2, DCLK2, DDC, DKK1,
DLEU7, DLGAP2, DNAH2, DPEP1, DRAM1, DUOX2, DUOXA2, EFCC1, EMP2, ENOX1, EPN3, ESRRG, ETFB, ETV1, FABP5, FABP5P3, FAM110D, FAM162B, FAM3B, FAS, FGB, FGFR4, FGG, FILIP1L, FOXE1,
FSTL4, GABRA2, GABRA4, GABRB1, GABRP, GCNT3, GIPC2, GLDC, GLTPD2, GPD1L, GRB14, GRM8, GSTM3, HABP2, HKDC1, HNF1A, HNF4G, HOPX, HORMAD2, HSPA12A, IGFBP7, IGFL2, IGFL3, IGFL4, IGSF10,
INHBE, IRX3, IRX5, KCNA4, KCNK3, KCTD8, LAMA3, LGALS3, LRAT, LRRTM1, LUZP2, LY6H, LYZ, MECOM, MEGF10, MGARP, MIA2, MICOS10-NBL1, MRAS, MRS2, MYRF, NBL1, NEGR1, NEURL1B, NFE2L2,
NKD2, NKX2-1, NKX2-8, NMU, NPW, NRSN1, NRTN, NTNG1, ODAM, OLFM3, OLFML1, OLIG3, OPCML, OPRK1, OSR2, OXTR, PARD3B, PAX3, PCDH11X, PCDH11Y, PCDH15, PCP4, PCSK1N, PCSK9, PDE1B,
PDZRN4, PGBD5, PHOX2A, PHYHIPL, PIK3AP1, PLA1A, PLCB1, PMAIP1, PMEPA1, POU3F1, POU4F1, PRR15L, PTGDR, PTX3, RAB33A, RASL11B, RBBP8NL, RBFOX3, RBMS3, RGN, RNF43, ROBO1, ROBO2, SATB2, SCN3A,
SCUBE2, SERPINA1, SERPINA5, SHANK1, SHH, SLC22A23, SLC2A4, SLC35F4, SLC43A1, SLC4A4, SLC6A2, SOCS1, SOWAHD, SOX5, SP5, SPINK1, SPON2, SPTSSB, STAMBPL1, SULT1E1, SYNPR, TACR3, TDO2, TESC, THBS1,
THSD7B, TINCR, TMEM117, TMEM196, TMPRSS2, TMPRSS4, TNNI1, TPPP3, TTPA, TUBB1, TXNIP, UGT2A3, UNC5A, VAV3, VIT, VSTM2L, VWA5B2, WNT11, ZNF503

Gene list: hESC differentiated to posterior FG, dataset: 4e5fd8ae3cfd0ae68d6fb7b7f1928ef8
